Set: abnormality of the skeletal system
Species: Homo sapiens
Database: Harmonizome dataset GWASdb SNP-Phenotype Associations
Description: An abnormality of the skeletal system. (Human Phenotype Ontology, HP_0000924)
Link: http://jjwanglab.org/gwasdb/gwasdb2/gwasdb2/go_trait/HP:0000924
Set type: phenotype
Association: gene-phenotype associations by manual GWAS curation
Measurement: genetic association by data aggregation from genome-wide association and other genetic association studies

Genes (1563):
HLA-DRA, OPTN, IL23R, TSBP1, DCSTAMP, LPP, STAT4, PML, NOTCH4, ATG16L1, TNXB, RIN3, BLTP1, NUP205, TAP2, ATXN2, HLA-DPA1, OTUD3, PIGN, BAG6, BTNL2, ITGAM, ERBB3, SLC25A43, MCCD1,
CARINH, C2, EHMT2, HLA-F-AS1, HLA-DQA2, HLA-DQB2, HLA-DMB, CFB, ETS1, CLEC16A, UBXN4, NAA25, CD58, NKX2-3, LOC339862, TAGAP, PRL, SHISA9, ZRANB3, R3HDM1, CTSH, LCT, HLA-DQA1, HPSE2, IL13,
HLA-DRB4, TRAF1, EVI5, RAB3GAP1, ZGPAT, TNFRSF1A, DGKQ, TNPO3, ABI3BP, AHI1, PUS10, PRKN, TLR1, TNFSF14, CAMK1D, MSH2, DARS1, RANBP17, CCDC83, MTUS2, TNFAIP3, LACC1, SDK2, GSDMB, TNIP1,
MMEL1, CEP43, NFRKB, CSNK2A2, ANK2, MAP3K19, CCR6, MST1, BACH2, PTPRD, ANKRD55, GLIS3, IL2RA, NCOA7, CYP24A1, HLA-DMA, PPT2, PSORS1C1, CD86, SIRPG, AGER, PTPN2, CDSN, CD69, IFIH1,
RNF5, CTLA4, PRKD2, POU5F1, METTL1, BRD2, SPRED2, PRRC2A, ZMIZ1, TCF19, CBLB, SP140, STAT3, TNFSF15, HLA-DPB1, CDKAL1, KIF1B, SLC30A7, BANK1, SLC44A4, NCOA5, DHX16, CD247, ICOSLG, JAZF1,
STAT2, HSPA1L, TIMMDC1, LOC100506459, ITLN1, ICOS, INAVA, AGAP2, HORMAD2, ATXN2L, SBNO2, PVT1, CD40, PLEK, ARHGAP31, MALT1, IGF2, CD6, CTNNA3, MSH5, PHRF1, WHR1, MAPK1, DKKL1, ZNF767P,
SKAP2, RNASEL, UBASH3A, C6orf15, PXK, SPATA2, MPV17L2, CLECL1, CD226, MERTK, ADAD1, MACIR, SKIC2, FAM107A, LOC100294145, CIMAP1B, BATF, SLC15A2, IL7R, TRIM31, SOX5, ZFP90, LOC100506047, MLANA, IL17REL,
NELFE, RPS6KB1, KCNMA1, HLA-F, MICA, MANBA, ZBTB46, KIF21B, EPS15L1, MGAT5, SLC2A9, CSMD1, MUCL3, HCG22, HACE1, PRKRA, CLSTN2, ACKR1, TRIM10, LEKR1, SPEF2, GRB10, SAE1, ARHGEF10, HLA-C,
PDZRN4, AK5, SUMF1, RELN, FHIT, OPCML, MPHOSPH9, MYNN, SNHG28, TMEM39A, SYK, IL33R, GPC5, VAV2, PVR, ZNF433, PCSK5, TLL1, KANK1, TRIM26, MOG, LINC01551, ASAP1, NDFIP1, DNAJB11,
SLC24A3, APOM, DDX39B, RAPGEF5, FCRL3, RPL5, RREB1, ERBB4, NRXN1, NRG1, PARD3B, RBFOX1, ELMO1, TRIM2, CHST12, PLCL2, NLRP11, ALPK2, EGFL6, C1GALT1, CARMIL1, RBMS3, CCHCR1, TIAM1, SAMD12,
CASR, TOGARAM2, PCDH7, MUC22, YWHAG, MET, AXDND1, TGFBR3, TG, KPNB1, IL12A, NCKAP5, LOC100506023, GPR75-ASB3, HDAC9, VTI1A, POPDC3, POU2F3, EFNA5, AGPAT1, IMMP2L, HSDL1, ETV6, TRAPPC9, CDH18,
GRM7, DYSF, DIPK1A, ALDH1A2, PHACTR2, HS6ST3, CYFIP1, DNM3, SDCBP2, ARHGEF3, NXN, TBC1D4, CLDN14, RNF213, CTNND2, TNKS, DENND1A, SMAD3, APBB1IP, ST6GALNAC3, MCTP2, CNDP2, CPNE4, ROBO2, DPPA2,
PKIA, CNTN6, HEMK1, RSPO2, MAML3, NKAIN2, GATC, CPVL, EVA1A, MUC21, HSD17B2, CD300A, ZNF423, NSD1, CASK, COL27A1, SLIT3, NPHS2, ERG, LRRC4C, PSORS1C2, ANKRD26P3, GRIK1, GALNT17, STX8,
E2F5, MAGEB10, TNP2, OSBP2, LOC388210, CACNA2D1, PTCHD1-AS, GRIK4, SORBS2, CPE, KSR2, ARHGEF12, DSCAML1, CADM2, SYN3, ZBTB20, CRACD, HCG23, AACS, NPAS3, AGBL1, RIN2, BABAM2, NOL10, UNC5B,
ASB3, DNAAF4, A2ML1, PLXNA2, NCF4, IL6, EPHA6, SFSWAP, CTNNA2, LOC158435, RPS6KA1, ARHGAP17, PPP3CA, ZFP69, IL7, RAB3B, HNRNPLL, RRP1B, ALK, ARMC9, GFI1, KDM4C, TSPAN16, IRAK2, GIMAP1-GIMAP5,
TENM4, CENPM, CHODL, DSCAM, C1QB, SUSD3, DOCK2, CADPS2, FBXO32, USP8, HPGDS, PDZD2, LRRK1, PTGER3, ICAM3, PAK5, CDH11, TTYH2, IL12RB2, COL25A1, HAPLN1, GGT1, TAFA1, MXD1, HDGFL3,
DIAPH1, CYB5B, LOC440600, KLRB1, WNT16, STK39, ABCG2, WLS, IL18RAP, CCDC170, HBB, HLA-DQB1, PBX2, IL18R1, SH2B3, SLC9A4, LUC7L, LY6G5C, ABO, AIF1, SLC22A12, SMG6, NRXN2, LY6G6F, CDKN2B-AS1,
CCND3, FAM3C, ERAP1, ATF6B, ATP6V1G2-DDX39B, CSTA, LRP5, CPED1, TMPRSS6, GCKR, HROB, EGFL8, TRIM40, IP6K3, HLA-DOB, HLA-B, ADGRG6, FMN2, CDH13, SLC9A2, FUBP3, ARID5B, LPA, G6PD, TRAF3IP2,
SP7, GPSM3, IL1R1, JAG1, PLPP3, DOK6, NFKBIE, C6orf47, PPP1R11, TRIM15, ALPL, AGBL4, ZC3HC1, IL36R, ATAT1, SAXO1, MARCHF8, COL4A2, AXIN1, UBE2L3, OR51F1, MPP7, HCG18, SPTBN1, MARK3,
CNTNAP2, HFE, HOXC4, PRRT1, TUT7, LMX1A, ASIC2, RPS6KA5, NRCAM, PHACTR1, VARS1, FREM1, CAMK2B, IDUA, MAGI2, HLA-DOA, LIPC, THRB, RCL1, PSMD3, TNFRSF11B, HCG26, POLR1HASP, WWOX, DLGAP1,
OR51B5, WDFY4, NR5A2, CDK6, LY6G6C, ITGA4, CHST11, NCK2, VARS2, GDF5, PRKCE, RGS14, VPS52, PSMB8, NME8, MAGI3, ANXA3, TCF21, GPANK1, ADAMTS7, CTNNBL1, TRIM39, MAML2, LOC100507377, ABCA13,
MIX23, UQCC2, PNPLA3, GP1BA, REL, ANTXR2, UNC5C, ADGRV1, TBC1D1, TBC1D8, RYR3, TNR, COG5, DOT1L, CETP, ADAMTS17, GALNT18, FGF14, GPLD1, DCDC1, HIVEP3, ATP6V1G2, DLG2, COL11A1, FAM162A,
N4BP1, CNTLN, MAPT, THPO, ARID1B, ESR1, TNFSF11, RSBN1, PTPRT, GPATCH1, FARP1, DGKD, CAST, CARS1, PPP6C, PARD3, HHIPL1, GRIK2, PLXNA4, PRKAG2, PRR16, MSRA, PHF20L1, DKK3, PDXDC1,
SLC14A2, ATP2B4, GLT8D1, NLGN1, RBFOX2, YDJC, EXOC1, TNFRSF13B, HLCS, ARMS2, PRKCB, USF3, NFKBIL1, LINGO2, ALDH18A1, BCL2L15, PSMB9, CD2AP, PDE2A, TIMM23, SYNGAP1, CCSER2, ALDH2, NELL1, RNF152,
WIPF1, BCAT1, MAST2, THSD7B, CPN1, TSPAN9, PARP9, SLC39A11, SMARCA4, TMEM263, CNTN4, CNNM2, WDR12, FRMD4A, KPNA1, LIMCH1, KCNAB2, CSNK2B, CNTN5, SLC17A3, CLIC1, VWA7, SLC9A9, LINC00578, ZBTB22,
DOCK7, PDE4D, PCDH9, ALDH7A1, PPARD, ITPR3, COL11A2, SNHG32, VPS13B, SGCD, HBA1, DENND4A, TMEM79, GABRG3, HSD17B8, LST1, FBN2, FERRY3, AIRE, PPT1, FAM13A, BRAP, GNL3, RTKN2, FLT1,
MTMR2, PTPN22, SYT6, PHTF1, TSHZ2, CREB5, FOXP1, CASTOR1, ABCF2, SAMM50, GRM4, MEF2C, EPHA5, CRHR1, ATP8A1, CDH23, LOC100506274, ANKS1A, MIA3, HCG27, PRKG1, CHN2, SLC24A4, SLC17A2, STK24,
KIF5A, WDR72, ATP6V1B1, UBE2Z, ADAM19, LOC100287329, OCA2, FTCDNL1, HDAC5, PADI4, ADAMTS18, SEC24B, MCF2L, C5, ANO6, LRRTM4, PTBP3, CCL27, COL6A4P1, TNF, WDR5B, MBP, RPL13A, XPO7, TERT,
RPS11, MAP3K4, DIRC3, C8orf34, MRAS, LRP2, LBX1, TYMP, MECOM, RAP1A, PSMA4, AVL9, CCDC162P, KCNT2, MIMS1, SPSB1, ZKSCAN4, CNTFR, LRP1B, DUS4L, JAKMIP1, NKAPL, CD84, MCTP1, ZSCAN26,
ZWINT, PPP1R10, RNF39, RIT2, PPM1H, REEP3, MICB, LTF, OR12D3, RAB14, AKAP6, TFR2, RTP3, GNL1, JMJD1C, CEP89, SLC7A1, MDGA2, DENND1B, ENOX1, XKR9, UQCC1, RSPH14, GABBR1, NRBF2,
DDX6, SLC6A11, BAZ1B, ZNF175, PGBD1, DAXX, IRF5, CTIF, KIRREL3, LOC401324, ENPP3, ASB15, PHACTR3, SOX6, OSBPL1A, PRKCH, PDS5A, MDC1, COL2A1, PSORS1C3, RPS18, TSPAN5, ZNF302, STMN2, MMP26,
ADAMTS6, MOB3B, TAPBP, ANK1, LRRC2, PAPOLA, FSTL5, PLEKHA1, SH3BP5, MFHAS1, SCN3A, CKAP5, ETFA, WDR81, NAV3, POMGNT2, ISG20, IBSP, LOC100130458, IFI16, GALP, NRM, MYO18B, GPC6, LOC100133286,
FGFR2, RCHY1, MYOF, NTN1, CEP128, NCAPH2, PCM1, CARD9, VTCN1, ZNF804A, CYP2C8, ZNF165, IL6R, BTN2A1, GRIN2A, EPO, MMP25, FMN1, PRICKLE1, MCM8, UBN2, IL11RA, SENP6, EFEMP1, UBR2,
GSAP, UGT3A2, PLCL1, PFKP, IL21R, GCH1, DNAH10, NRG3, UMOD, PON1, ZKSCAN8P1, CD28, LRP4, PTK7, SEMA6B, TRPS1, PLEKHA7, PDE10A, ASTN2, HYCC1, MIR22HG, MAST4, CATSPER3, SLC17A1, LOC643770,
DCLRE1C, SPATA6L, SPATA31E1, AUP1, HK2, CD109, CNTNAP4, RERE, TP63, TBC1D31, LEMD2, CNDP1, ETFB, RNF115, SHISAL1, DYNC1I1, UHRF2, HPCAL1, C11orf40, RNASET2, MLN, PIGZ, KCNH8, CFL1, CACNG4,
CDKN2B, ABLIM3, SPMIP2, CERS6, RAB40C, STOX1, SLCO1C1, FTO, PIGQ, MALRD1, CAMK2D, SERPINF2, DNAI1, ACER1, OPTC, LMBRD2, SPTLC3, ACAN, NUFIP1, LAMA1, ADGRB3, AHCTF1, GPALPP1, NGF, TSPYL5,
ENAH, MRPS31, SCN7A, PYGB, BLK, MYH14, ZBTB38, USP3, ENHO, OR2W1, SPSB4, BAX, SLC2A11, PAPOLG, PEAK1, BLM, TUSC3, POTEA, EIF3F, MN1, LGI1, TRHDE, DDC, TUBA3C, SLC71A2,
GSN, MYT1, PARVA, PPP1R18, OLFM3, SPCS2, PPP2R3C, NR1I2, LZTR1, LOC100505938, EMILIN2, WWC1, ARL15, ARL8B, SLAIN2, HSPA14, TRIM41, CDK5RAP2, OR51E2, ALX4, TAF1B, NHERF1, CDH5, SULT2B1, TBC1D22A,
CCDC91, SUFU, RGMA, NRP1, CDNF, GNA12, SPHKAP, EIF4E3, APCDD1, NACA2, TASOR2, EYS, EDAR, NSRP1, OSBPL2, PPA2, NTMT1, LOC285819, MMP16, ADAMTS1, COLEC12, ERCC4, GNAO1, LIMS1, BAZ1A,
CCDC38, GNA14, ANAPC4, GRK5, CSF2RB, RASSF8, C9orf152, SPRR2B, FAM234A, SHKBP1, SEC14L5, MPRIP, SLC9A8, EMSY, FOXO1, ARB2A, LOC100506446, PADI2, YTHDC2, FAM135B, TMEM135, ZNF789, NPAT, SLCO3A1, DIS3L2,
DEPDC5, ATP10D, DNAH8, CHRND, FRA10AC1, ACSF3, RORA, LOC100507175, MTHFD1L, SLC22A11, LLGL1, TRPC1, TIAM2, CNST, GYPC, CNNM1, LINC00303, TRIM6, APOL3, PLEKHA6, MRC2, SCML4, PLPPR1, KAZN, CREB3L2,
ACTR1A, FAM53B, SDK1, LYN, ZNF667, SARNP, ANK3, TTC27, CALHM4, ZNF438, PDE7B, RALA, OSMR, PDC, IDE, STYXL2, MVB12A, MUS81, FA2H, CCDC146, SLC38A7, USP13, PSMB2, INF2, AMFR,
PALM2AKAP2, CALCR, GRID2, LOC643542, SP100, ELF5, LY6G6D, OFCC1, ELOVL6, RASSF6, MYH13, RXFP2, NTRK3, ABCA1, NTM, MICAL3, CDC42BPB, TRIB2, SOAT1, ESRRG, COL28A1, CHL1, SLC68A1, RPH3AL, CAPN7,
GRAMD1B, IPO8, AFF3, SGCG, KANSL1L, SLC26A5, CIAPIN1, TATDN3, NPAS2, C12orf42, AUH, CATSPERB, MAP2K6, STON2, FOXK1, ANKRD12, PIK3CB, GPR137B, KCNJ6, EPAS1, VIT, ANKRD36B, ADCY8, LAMB4, NELL2,
IRF6, RAB5A, CAMKMT, FIBP, GET1, ZNF618, CELF2, TMC1, OARD1, LRP11, COA8, WDR7, NRP2, NACC1, TGFB2, KRT73, LINC00540, LSM4, PDK4, MEIS1, MTMR10, DAB2IP, TESK2, ADAMTS16, LOC100128714,
PLCB1, CALCA, HNMT, ME2, PACRG, ILDR2, FAM187B, ITGA11, SLC13A5, APOC1, FOXN3, ULK4, STK32B, LAMA3, LOC729506, CSN1S2AP, TMEM14A, BCKDHB, POLR2C, ZNF415, WDR62, ST6GAL1, SERPINE2, FLJ46010, PHF2,
STAC, TIRAP, CDH9, TCF12, CPEB3, SLC2A14, CHGB, IL1RAP, SCCPDH, REST, SGCZ, EGFLAM, RPGRIP1L, IFT80, SPRR2D, TUBGCP3, KIF26B, UTP25, KLHL3, FLJ32955, RHPN2, CLEC2D, HNRNPUL1, DGKB, PID1,
BMPER, GRID1, TFB1M, ZNF676, SPRR1B, MACF1, BDKRB2, ATP10B, SVEP1, RWDD1, ADARB2, MMP20, HM13, ZFP57, EEF1DP3, HGSNAT, THYN1, TPTEP1, CDH6, RSPH4A, PNPLA6, TLN2, CTDSPL, UBE2K, DMRTB1,
ADAM12, ETV7, RNLS, DNER, FMNL2, BTBD10, ADGRD1, THADA, OR13D1, RHOG, OR8A1, KCNQ5, ADRA1B, TCF4, ACMSD, ANO2, CLASP2, PDSS1, STAB2, KCNK12, KIAA1217, TSPAN15, DAPK1, SLCO1B7, MKRN2,
RWDD4, ATP8A2, MEGF11, PTPN1, PANK4, PEBP4, EIF4G1, WSCD2, CMTM8, HTR7, MB, GRAMD1C, KDSR, PPHLN1, VSTM4, ABR, GSTM1, GOLGB1, RIPK4, PTPRM, ATP10A, SARM1, OTOGL, TEKTL1, BMPR1B,
ZNF460, ABCB1, HOOK3, SWAP70, ARHGAP24, LSS, GRAMD4, RRBP1, PTPRC, ARHGEF18, SH3BP2, LOC648987, KCNS3, TTC28, NHSL1, EPHX1, OXR1, DPP10, LRBA, ZSCAN23, KPNA5, NMT1, CLVS1, CCM2, TCF7L1,
ELL, CDCP1, SLIT1, RYR2, ZNF329, KCNH5, CLEC4A, MGLL, HNF1B, SLAMF6, ZNF704, AGXT, SMOC1, CCDC81, PTPRN2, PLEKHG1, DTWD2, ARHGAP10, COL23A1, ANXA6, LOC400927, ROR1, EXT2, DCAKD, PTPRB,
LINC01587, PTCD3, RAF1, NALF1, GOLM1, EXOC4, E2F1, ALOX5, SEMA6D, FYB1, SPATA2L, PRMT1, FSTL4, ATP9A, LIN28B, GFRA2, TLK1, NOX3, ADGRE4P, NUP58, BNC2, TM7SF2, ECI2, CPN2, KCNJ11,
ZPR1, GABRR2, DCLK1, PLCE1, ABTB2, CARM1, PTPN9, LOC285423, KAT2B, MAB21L4, PDE1B, FUT2, TRRAP, PLPPR5, APP, P3H2, CBFA2T2, TPM4, DPY19L1P1, RAI14, DDX31, MCM3AP, PCSK2, B4GALNT3, KCMF1,
MCC, AP3D1, TMEM232, STPG2, COL1A2, JDP2, ZNF160, SLC5A12, ZAN, RPS6KA2, PCAT4, SLC28A1, DEPTOR, TMEM97, ZC3H3, RAP1GAP2, PMP22, ATG5, ADGRL4, ALDH1L1, EML6, PTPRS, RAC1, MACROD2, ZNF365,
BACE2, DCC, WWP2, LOC100288974, IGSF5, CARD8, ALOX15, CSRP1, FER, RCOR1, PXT1, TMEM51, XYLT1, SLX4IP, AQR, TMEM178A, THSD7A, GAD2, COG6, LOC100505718, TMEM132C, AMBRA1, EXPH5, PAIP2B, CELF6,
TSNARE1, LRRFIP1, BOLA3-DT, BBOX1, LOC100506393, BEAN1, AMPH, PCNT, TBX21, GFRA1, SORCS3, USP47, LMNTD1, ZFAND4, MBL2, MTSS1, IL2RB, GTF3C3, AGTR1, TPH2, SIGLEC6, MGAT5B, TNIK, PSAT1, LHFPL6,
FNDC1, ZNF516, LOC285889, GALNTL6, OLFM4, ABTB3, ZNF608, CACHD1, PRKCA, GABRB1, FAT1, PITRM1, KCTD10, XPR1, CACNA2D3, EYA4, LARGE1, PLA2G4E, ARHGAP8, NAALADL2, SGF29, PCID2, UPF2, ISM1, BRI3BP,
WARS2, ERC2, GPR149, LINC01121, IL20RA, CGN, OR51A7, SMCO4, SEMA5A, DAB1, AUTS2, GOSR1, COL14A1, TNFRSF1B, FARS2, FABP6, NTRK2, EFCAB11, CDK14, METAP1D, PROX1-AS1, GLRA3, ESPL1, ARHGAP44, MYB,
ASIC5, EXT1, TACC2, SCHIP1, PDGFD, PLD5, CYP4F8, TRIOBP, POLR1D, UBE3D, SGPL1, FGF1, CCDC148, TBX5, ADGRL2, MCUB, ELK3, ITK, PKM, CNBD1, CRMP1, RAE1, MEG8, FCRLA, GPR37L1,
IQCJ, IQCJ-SCHIP1, TPST2, BCHE, LOC730102, TFRC, ASB13, PHLDB2, MCF2L2, ALKBH8, GRM8, EGFR, ZNRF3, SH3YL1, GOLIM4, TMEM176A, REC114, MLLT3, PDSS2, LRRC69, SPTA1, NUP93, TEC, GPR176, SLC6A1,
ZNF569, AKNA, TVP23C, GMDS, KLHL28, ROR2, OBSCN, TLCD3A, CHFR, LOC283299, MYO9A, FAM167A, ENPP6, MAMDC2, TNN, NOS1AP, ENPP2, FANCL, PARP6, NFIA, CSF1R, CUL5, N4BP2, RAD50, KCNA2,
GIGYF2, CLDN10, OR51B6, NFYC, BPGM, SMC5, RRAGD, PLCXD2, AAAS, ABHD10, ARHGAP25, SLC26A7, PDE1C
